# H3K36me3_CD34 Cultured Cells

Organism: Homo sapiens
Source: Harmonizome dataset Roadmap Epigenomics Histone Modification Site Profiles
Set type: histone modification site profile
Association: gene-histone modification site profile associations by modification of histone near gene in cell or tissue
Measurement: histone DNA-binding by ChIP-seq

Genes (85):
AGER, ANKMY1, ANKRD13D, CATSPERQ, CBY3, CTAGE7P, CYCSP52, DDAH2, DNAJB7, DPH7, DPRXP4, DTX2P1-UPK3BP1-PMS2P11, EGFL7, EIF4A1, FAM174C, FAR2, GNG3, GPR146, KCNK7, LAT, LCOR, LINC00852, LOC100130705, LOC100505716, LOC100506548,
LTB4R2, MIR1185-2, MIR1287, MIR181B2, MIR223, MIR2467, MIR328, MIR363, MIR374B, MIR374C, MIR421, MIR4329, MIR433, MIR4467, MIR4648, MIR4653, MIR4668, MIR4709, MIR4761, MIR600, MIR637, MIR671, MIR92A2, MSANTD3-TMEFF1, MTA2,
OCLM, OGG1, OSM, PGBD3, PLA2G4B, POLR2C, PRKD3, R3HDM2, RPS15A, SCARNA5, SETD1A, SH3GL1P2, SLC50A1, SLED1, SNORA33, SNORA60, SNORD119, SNORD11B, SNORD15B, SNORD22, SNORD32A, SNORD57, SNORD58C, SNORD65, SNORD7,
SNORD83A, SNORD87, SNORD88A, SNORD97, TAF10, TAS2R4, TSSK4, UQCRBP1, VCPKMT, ZNF609
